Transcription factor: KLF9 (KLF transcription factor 9) (part 6 of 7)
Species: Homo sapiens
Database: UniBind robust binding sites
Method: ChIP-seq peaks with a well-placed motif match, within 1000 bases of a transcription start site; from most of the collection's experiments

Genes with a site, most supported first, continued:
ISG20, RLBP1, POLGARF, ENSG00000279708, AC133637.2, MIR9-3, RHCG, MESP1, MESP2, ARPIN, ARPIN-AP3S2, ZNF710, IDH2, ENSG00000259685, CRTC3-AS1, LOC105370969, RN7SL363P, FURIN, FES, PRC1, VPS33B, VPS33B-DT, AC068831.6, ENSG00000284946, SLCO3A1,
AC106028.3, ENSG00000288872, CHD2, MIR3175, ENSG00000258611, RGMA, ENSG00000288991, LETR1, ENSG00000285700, ENSG00000259275, IGF1R, SYNM, ENSG00000259475, AC015660.3, RN7SL484P, ENSG00000259655, ENSG00000259356, SPATA41, AC090907.3, ENSG00000226942, NPRL3, HBM, HBAP1, LUC7L, NME4,
CAPN15, ENSG00000277142, MIR5587, Z97653.1, ENSG00000279136, MSLNL, GNG13, AC009041.1, SSTR5, ENSG00000260702, ENSG00000260403, ENSG00000259910, TPSP2, AL031714.1, UQCC4, ENSG00000280062, AL031710.2, IGFALS, NDUFB10, SNORA10, SNORA64, ENSG00000255513, RPS2, ENSG00000255198, SNORA78,
NPW, NTHL1, TSC2, PKD1-AS1, AC009065.5, TRAF7, MLST8, TEDC2-AS1, NTN3, PRSS27, GREP1, ENSG00000289281, CLDN9, TNFRSF12A, CLDN6, BICDL2, RNU1-125P, ZNF205, AJ003147.1, OR1F1, ZNF200, TIGD7, ZNF75A, AC025283.2, ZNF597,
TRIDDENT, AC005736.2, ADCY9, SRL, PAM16, MGRN1, AC020663.2, METTL22, ABAT, USP7, USP7-AS1, SNN, AC109597.2, CPPED1, U95743.1, LINC02130, BFAR, PKD1P3, AC138932.2, MIR3180-1, PDXDC1, PKD1P6, AC126763.1, MIR3180-4, CEP20,
XYLT1, TMC7, ENSG00000260430, ITPRIPL2, ENSG00000261427, TMC5, AC130456.4, CCP110, AC002550.2, IQCK-AS1, GPR139, ACSM5, PDZD9, SDR42E2, HS3ST2, LOC107984851, CCNYL7, NDUFAB1, PALB2, DCTN5, CACNG3, LINC01567, ENSG00000262587, LCMT1P1, AC133552.5,
C16orf82, AC092725.1, IL21R, AC002551.1, GSG1L, AC145285.3, ATP2A1, ATP2A1-AS1, NFATC2IP, ENSG00000291188, ENSG00000290680, CA5AP1, QPRT, ENSG00000280607, ENSG00000238045, PRRT2, ENSG00000280893, CDIPT, CDIPTOSP, AC120114.2, DOC2A, TLCD3B, TBC1D10B, SEPHS2, ZNF785,
AC093249.2, ZNF689, ENSG00000289491, ENSG00000260678, PHKG2, ENSG00000280211, CTF1, STX1B, AC135050.3, ENSG00000280160, VKORC1, ENSG00000255439, AC009088.3, PRSS8, ENSG00000289930, ITGAX, COX6A2, AC026471.5, ZNF843, AC026471.4, C1QL1P1, MYLK3, NETO2, ENSG00000260281, ENSG00000260450,
ABCC12, LOC105371240, CBLN1, SYNAGE, HEATR3, ENSG00000259843, AC007610.5, AC007610.2, LOC124900375, ENSG00000260031, LOC124903770, NOD2, AC007728.3, LINC02128, AC025810.1, AC009166.1, LOC102723323, AC018553.2, AC018553.1, AC007491.1, IRX5, ENSG00000289307, AC106738.1, MMP2, ENSG00000228695,
CES1P1, AC007495.1, ENSG00000261439, AC009102.4, AC009102.1, OGFOD1, NUDT21, MT3, AC026461.3, ENSG00000260549, ENSG00000291105, MT1E, MT1M, ENSG00000205361, ENSG00000291095, MT1G, HERPUD1, ENSG00000260148, ENSG00000279803, ARL2BP, CX3CL1, CCL17, POLR2C, AC018552.3, CSNK2A2,
AC009107.1, CFAP263, NDRG4, RNU6-103P, CNOT1, SLC38A7, GOT2, ENSG00000245768, CDH11, CDH5, BEAN1, AC010542.4, CMTM3, CA7, RRAD, PHAF1, E2F4, ELMO3, SLC9A5, PLEKHG4, RNU1-123P, ZDHHC1, AC027682.2, AC027682.3, AC027682.4,
ENKD1, C16orf86, PSMB10, LCAT, ESRP2, CDH3, CDH3-AS1, CDH1, HAS3, CYB5B, EXOSC6, AARS1, DDX19B, FCSK, COG4, SF3B3, IL34, ENSG00000260156, ENSG00000279123, ENSG00000261348, TAT-AS1, AP1G1, ENSG00000289937, ZFHX3-AS1, LINC01572,
AC004943.1, ENSG00000279757, ZFHX3, ENSG00000261227, RNU6-237P, RFWD3, TMPOP2, MLKL, LDHD, CHST6, ADAT1, MON1B, AC079414.3, ENSG00000279129, MAF, CDYL2, ARLNC1, GAN, ENSG00000289067, ENSG00000279681, ENSG00000279841, AC099524.1, ENSG00000289733, ENSG00000197943, ENSG00000261235,
TAF1C, KCNG4, WFDC1, ATP2C2, ENSG00000261471, KLHL36, AC025280.2, ZDHHC7, CIBAR2, LINC02139, AC092377.1, GSE1-AS1, AC092127.1, RN7SL381P, RNU1-103P, MTHFSD, FLJ30679, ENSG00000131152, ENSG00000260498, AC126696.1, ENSG00000260443, AC134312.3, AC134312.4, ZNF469, AC138028.4,
PIEZO1, ACSF3, AC135782.3, ANKRD11-AS3, ANKRD11-AS2, RNU6-430P, RPL13, ENSG00000200084, CPNE7, DEF8, PRDM7, LIAT1, LOC105371430, VPS53, MIR22HG, RTN4RL1-AS1, AC099684.3, OVCA2, AC090617.10, AC090617.1, PAFAH1B1, MIR6776, P2RX5, P2RX5-TAX1BP3, ATP2A3,
ZZEF1, RN7SL774P, ARRB2, TM4SF5, GLTPD2, ENSG00000230201, ENO3, CAMTA2, AC004771.3, ENSG00000262678, ZNF232, ZNF232-AS1, ENSG00000282980, NLRP1, PITPNM3, AC004706.1, MIR4520-1, MIR4520-2, RNASEK-C17orf49, ENSG00000267047, ENSG00000267532, BCL6B, PHF23, GPS2, TMEM95,
AC026954.3, AC113189.1, ENSG00000272884, TNFSF12, TNFSF12-TNFSF13, TNFSF13, AC016876.3, SHBG, SAT2, TP53, TMEM88, ENSG00000280046, KCNAB3, ENSG00000262730, ENSG00000279174, ALOX12B, MIR4314, ALOXE3, SNORD118, TMEM107, ENSG00000266824, BORCS6, ENSG00000279152, AURKB, ENSG00000289984,
AC005695.3, CFAP52, STX8, ENSG00000279542, AC015908.2, ENSG00000289964, DNAH9, ZNF18, ENSG00000289910, MYOCD, MIR1269B, AC005863.1, LOC124903931, ENSG00000279660, ENSG00000251537, AC005324.5, ADORA2B, NCOR1, CENPV, UBB, ENSG00000239203, LRRC75A, AC104024.4, MPRIP, ENSG00000225442,
COPS3, RAI1, MIR6777, TOM1L2, DRC3, ENSG00000230273, MYO15A, AC087164.1, LINC02076, ENSG00000289213, EPN2-AS1, MIR1180, MFAP4, LOC105371574, SLC47A1, SLC47A1P1, SLC47A2, ENSG00000262681, ALDH3A1, NDUFB4P3, AC015726.2, LINC01563, ENSG00000266673, LOC124903956, SYPL1P2,
TMEM97, POLDIP2, VMA12, ENSG00000258924, PIGS, RAB34, RPL23A, SNORD42B, ERAL1, SEZ6, PIPOX, CRYBA1, ABHD15, ANKRD13B, SSH2, AC023389.1, EFCAB5, AC104984.1, CPD, GOSR1, AC011840.2, KRT17P3, ENSG00000264538, TEFM, RNF135,
AC138207.4, ENSG00000278977, SUZ12, ENSG00000277511, ENSG00000287506, AC026620.1, ENSG00000266718, ENSG00000280245, ASIC2, CCL8, TMEM132E, TMEM132E-DT, RAD51D, FNDC8, ENSG00000267618, SLFN12, SLFN12L, AP2B1, RASL10B, MMP28, TAF15, AC015849.2, LOC105371749, PIGW, MYO19,
GGNBP2, DHRS11, ENSG00000275613, AC243654.1, AC243571.2, DDX52, NPEPPSP1, SOCS7, AC006449.1, SRCIN1, MIR4726, CISD3, LOC100287808, PSMB3, PLXDC1, ENSG00000280177, ENSG00000265460, MED1, ENSG00000214546, PPP1R1B, ENSG00000265799, MED24, NR1D1, ENSG00000278918, GJD3,
IGFBP4, ENSG00000264488, KRT10, KRT17, ENSG00000278954, RNA5SP442, HAP1, KLHL11, DNAJC7, ZNF385C, DHX58, KAT2A, HSPB9, RAB5C, ENSG00000267261, ENSG00000267658, STAT5A, PSMC3IP, AC067852.5, TUBG1, RETREG3, TUBG2, CCR10, RAMP2, RAMP2-AS1,
CNTD1, COA3, PSME3, AARSD1, IFI35, BRCA1, NBR2, NBR1, ENSG00000267002, ENSG00000267340, ENSG00000279602, RNU2-4P, ARL4D, DHX8, WHSC1L2P, SOST, CD300LG, PYY, NAGS, LOC124904152, HROB, ASB16, RNU6-453P, ENSG00000267750, FAM171A2,
DBF4B, ADAM11, GFAP, KIF18B, ENSG00000267334, HEXIM1, AC142472.1, FMNL1-AS1, ARHGAP27, ENSG00000291175, CRHR1, ENSG00000264589, MAPT-IT1, ENSG00000261575, ENSG00000291018, WNT3, WNT9B, GOSR2, ENSG00000261886, ENSG00000262633, AC040934.1, OSBPL7, PNPO, ENSG00000234494, AC018521.4,
ENSG00000289599, COPZ2, MIR152, HOXB-AS3, HOXB7, HOXB9, ENSG00000244649, LINC03057, ATP5MC1, IGF2BP1, AC091133.3, ABI3, GNGT2, AC091180.5, AC009720.1, AC002401.4, PPP1R9B, H1-9P, SGCA, ENSG00000249406, TMEM92, CHAD, MYCBPAP, AC021491.1, ABCC3,
AC091062.1, AC005920.1, AC005920.3, NME1-NME2, NME1, COX11, STXBP4, HLF, TMEM100, MIR3614, RNF126P1, ENSG00000279281, MSI2-AS1, MRPS23, ENSG00000264914, ENSG00000279069, SUPT4H1, RNF43, ENSG00000285897, SEPTIN4, LOC124904154, ENSG00000290039, RAD51C, TEX14, IGBP1C,
PPM1E, GDPD1, MIR4729, ENSG00000289926, LINC02875, MED13, ENSG00000289293, TLK2, ENSG00000265262, TACO1, LIMD2, ENSG00000279369, TCAM1P, CSHL1, PRR29-AS1, ICAM2, ARHGAP27P1-BPTFP1-KPNA2P3, ENSG00000291117, PITPNC1, MIR635, FAM20A, PRO1804, MAP2K6, ENSG00000267653, ENSG00000230258,
KCNJ2, ENSG00000228639, SOX9-AS1, CPSF4L, SDK2, LINC00469, RPL38, KIF19, BTBD17, GPR142, RAB37, GRIN2C, MRPL58, NUP85, AC011933.4, MYO15B, SMIM5, AC087749.2, ITGB4, H3-3B, UNK, MIR4738, WBP2, AC087289.5, TRIM47,
EVPL, UBALD2, CYGB, SNORD1A, AC015802.1, LOC122455342, ST6GALNAC2, AC016168.4, MGAT5B, SNHG20, SCARNA16, MIR6516, SEPTIN9-DT, LOC112268198, AC111170.2, AC111170.1, LOC400622, ENSG00000267506, AC021683.6, ENSG00000279572, ENSG00000267676, LINC01993, ENSG00000267737, ENSG00000279339, TIMP2,
LGALS3BP, C1QTNF1-AS1, AC233701.1, MIR4739, LINC02078, AC100791.2, ENSG00000262772, LINC01978, AC100791.3, LOC124904072, ENSG00000289689, RNF213, MIR4730, AC120024.1, NPTX1, AC127496.3, LOC400627, CHMP6, AC127496.2, AC127496.5, MIR657, AC115099.1, PVALEF, TEPSIN, NDUFAF8,
AC027601.4, SLC38A10, ENSG00000185168, TMEM105, LINC03048, BAHCC1, ENSG00000279692, MIR4740, ENSG00000278200, ENSG00000289140, PDE6G, CCDC137, OXLD1, AC139530.1, ENSG00000262660, MRPL12, GCGR, ENSG00000262831, AC145207.2, NPB, SIRT7, ENSG00000263585, NOTUM, AC145207.7, DUS1L,
MIR6787, SECTM1, TEX19, RAB40B, ENSG00000289945, FN3K, METRNL, MIR8078, ROCK1P1, COLEC12, CLUL1, AP001178.1, ENSG00000265179, AP000894.3, LOC105371956, NDC80, METTL4, EMILIN2, ENSG00000289061, AP002478.2, EPB41L3, TMEM200C, LOC121725015, AP001021.3, LAMA1,
RAB12, ENSG00000263627, RAB31, AP006219.1, AP006219.3, APCDD1, GNAL, CHMP1B, ENSG00000266955, ADGRA3P1, CIDEA, AP005264.1, CEP76, CEP192, ENSG00000267239, ENSG00000279275, AP005131.4, AP005131.2, AP005131.3, MC5R, MC2R, AC027449.1, AC011731.1, ANKRD29, LINC02958,
TTC39C-AS1, LINC01915, ZNF521, TAF4B, AQP4, CHST9, LOC105372042, CDH2-AS1, DSC3, DSC2, ENSG00000265888, AC009831.1, RNF125, ENSG00000263917, CCDC178, AC104985.2, DTNA, ZNF397, AC011815.2, GALNT1, TPGS2, KIAA1328, ENSG00000279543, CELF4, LOC124904288,
AC091151.5, ARK2N, ST8SIA5, ST8SIA5-DT, ZBTB7C, CTIF, SMAD7, ENSG00000266905, C18orf32, AC100778.2, AC100778.3, MIR1539, SMUG1P1, MYO5B, MBD1, SKA1, MAPK4, ELAC1, ENSG00000267699, ENSG00000267325, LINC01416, AC009271.1, ATP8B1-AS1, ATP8B1, AC105105.4,
AC105105.3, ALPK2-AS1, ZNF532, ENSG00000224367, CCBE1, AC010776.2, RNF152, HMSD, SERPINB8, LOC105372165, CDH7, DSEL, DSEL-AS1, DOK6, SOCS6, ENSG00000288828, AC090398.2, CNDP1, ZNF407, ZNF407-AS1, TSHZ1, ENSG00000266256, ZNF236, ZNF236-DT, ENSG00000266844,
ATP9B, ENSG00000286186, KCNG2, SLC66A2, AC114341.2, HSBP1L1, PARD6G-AS1, ENSG00000282508, MIER2, TPGS1, ENSG00000266933, GZMM, HCN2, POLRMT, MISP, ENSG00000267530, LOC101928450, CFD, KISS1R, WDR18, AC004528.1, AC004528.2, TMEM259, RNU6-2, CIRBP-AS1,
EFNA2, NDUFS7, ENSG00000248015, GAMT, RPS15, APC2, MEX3D, UQCR11, ENSG00000267059, TCF3, ONECUT3, AC012615.2, MIR1909, REXO1, ENSG00000267125, AC012615.5, AC012615.1, CSNK1G2-AS1, AC005306.1, BTBD2, DOT1L, PEAK3, AC005258.2, TIMM13, AC092068.1,
DIRAS1, AC006538.4, SLC39A3, ENSG00000267001, ZNF554, ENSG00000267063, GNA11, GNA15-DT, CELF5, LOC105372244, TEKTIP1, ENSG00000267436, HMG20B, GIPC3, PIP5K1C, AC005954.2, ZFR2, ATCAY, SNORD37, AC016586.1, EBI3, SHD, FSD1, STAP2, CHAF1A,
UBXN6, PLIN4, SEMA6B, AC005594.1, DPP9, FEM1A, AC005523.1, ENSG00000290068, KDM4B, PTPRS, ZNRF4, TINCR, ENSG00000233270, CATSPERD, LONP1, DUS3L, NDUFA11, ENSG00000267740, CAPS, AC104532.2, RFX2-AS1, ENSG00000284490, MLLT1, GTF2F1, ENSG00000214347,
MIR6790, CRB3, TUBB4A, PEX11G, ZNF358, ENSG00000268614, CAMSAP3, XAB2, PET100, ENSG00000268400, ENSG00000167774, RPS28, NDUFA7, KANK3, ANGPTL4, MIR4999, MARCHF2, ENSG00000267986, ENSG00000283108, ZNF560, AC008567.2, ZNF426, ZNF426-DT, ZNF121, SHFL,
ANGPTL6, SNORD105, EIF3G, ICAM1, DNM2, MIR638, AC011442.1, SPC24, ENSG00000267082, AC011472.3, SWSAP1, AC024575.1, RGL3, ELAVL3, MIR7974, CNN1, ELOF1, ZNF833P, ENSG00000289985, ZNF823, ZNF491, AC008543.5, ZNF440, ZNF439, ZNF69,
ZNF763, ENSG00000286098, ENSG00000257355, ZNF878, ZNF844, ENSG00000214189, ENSG00000290812, LOC100289333, ZNF563, ZNF442, ZNF799, ENSG00000268744, ENSG00000230310, FBXW9, GET3, JUNB, PRDX2, THSD8, GADD45GIP1, DAND5, NFIX, ENSG00000267417, AC007787.1, LYL1, AC011446.3,
CACNA1A, C19orf53, AC008686.1, MIR27A, MIR23A, MIR24-2, ASF1B, ADGRL1-AS1, ADGRL1, AC011509.2, ENSG00000267147, PTGER1, NDUFB7, SYDE1, AC004257.1, BRD4, LOC124904643, ENSG00000267594, CYP4F11, HSH2D, FAM32A, ENSG00000289333, KLF2-DT, AC008764.7, F2RL3,
CPAMD8, BABAM1, ENSG00000269307, ANKLE1, BST2, BISPR, MVB12A, AC010319.3, AC010618.2, NIBAN3, UNC13A, AC008761.1, FCHO1, B3GNT3, CCDC124, ENSG00000273654, IL12RB1, IQCN, LRRC25, TMEM59L, COPE, DDX49, HOMER3, ENSG00000269019, NCAN,
HAPLN4, TM6SF2, ENSG00000267629, ZNF101, ENSG00000266904, ZNF56P, ZNF506, ENSG00000267581, ZNF253, ZNF93, ZNF682, ZNF714, ZNF708, AC011467.7, LINC01233, GOLGA2P9, ENSG00000271149, AC074135.2, ZNF730, AC074135.1, ZNF91, LINC01224, ZNF254, AC092279.1, AC020905.1,
AC093074.1, UQCRFS1, UQCRFS1-DT, VSTM2B, AC011474.2, POP4, AC005597.1, ENSG00000267760, TSHZ3, ENSG00000267662, CEP89, FAAP24, ENSG00000267725, LRP3, SLC7A10, CEBPG, GARRE1, GPI, ENSG00000268751, ZNF302, SCGB2B2, ENSG00000279329, ZNF30, ENSG00000270876, HPN,
FXYD3, LGI4, FXYD7, FXYD5, LSR, AC002128.1, ENSG00000288942, LINC01531, ATP4A, PMIS2, HAUS5, HAUS5-DT, COX6B1, LIN37, HSPB6, PROSER3, KIRREL2, ENSG00000267786, SDHAF1, CLIP3, ENSG00000279504, ZNF566, ZNF566-AS1, AC092295.1, ZNF260,
ZNF529, ZNF529-AS1, AC074138.1, ZNF567, ENSG00000225975, ZNF850, ZNF850-DT, ZNF420, AC010632.1, ZNF585A, ZNF585B, ZNF383, LINC01535, ZNF527, ZNF570, ZNF569, ZFP30, ZNF781, ZNF607, ENSG00000267552, ZNF573, ENSG00000267422, ENSG00000291089, WDR87BP, PPP1R14A,
SPINT2, KCNK6, PSMD8, TSLIG3C, RYR1, AC067969.2, MAP4K1, EIF3K, ENSG00000267375, CAPN12, RINL, SARS2, MRPS12, ENSG00000269547, NCCRP1, LRFN1, MIR4530, SUPT5H, DLL3, SELENOV, EID2B, AC011500.3, FBL, ZNF780A, AC005614.1,
ENSG00000269749, TTC9B, PLD3, C19orf47, SERTAD1, AC010271.2, CYP2T1P, AXL, ENSG00000255730, B3GNT8, DMAC2, MIR6797, ERFL, GRIK5, TMEM145, ENSG00000213904, ZNF428, PLAUR, LYPD5, AC006213.2, ENSG00000267191, ZNF221, ZNF155, ZNF222, ENSG00000267022,
ENSG00000267144, ZNF223, ZNF234, ENSG00000289428, ZNF226, AC138470.2, ZNF227, ZNF235, CEACAM16-AS1, MIR8085, TOMM40, ENSG00000267282, APOC1, APOC1P1, ZNF296, GEMIN7, CKM, GPR4, MEIOSIN, DMPK, FOXA3, NANOS2, PGLYRP1, ENSG00000291298, PNMA8C,
PNMA8A, PNMA8B, PTGIR, GNG8, AC008622.2, AP2S1, TMEM160, SAE1, EHD2, PLA2G4C, AC011466.1, CARD8, CARD8-AS1, ZNF114, ENSG00000268186, KDELR1, GRWD1, KCNJ14, IZUMO1, FGF21, HSD17B14, PLEKHA4, BAX, FTL, MIR6798,
SAXO3, CGB7, ENSG00000283251, NTF4, AC008687.3, ENSG00000283663, PTH2, RPL13A, RPS11, SNORD35B, MIR150, RCN3, CPT1C, AC011495.3, TSKS, FUZ, ENSG00000269352, AC008655.1, ENSG00000142539, SPIB, MYBPC2, ENSG00000289950, ASPDH, AC008743.1, SYT3,
SMIM47, AC010325.2, C19orf48P, TMEM277P, ENSG00000269495, KLK6, AC011483.1, KLK8, KLK10, KLK13, KLK14, CTU1, IGLON5, AC008750.5, CLDND2, C19orf84, ZNF175, ENSG00000289967, ENSG00000269388, LINC01530, SIGLEC5, SPACA6, ZNF613, ZNF350-AS1, ZNF350,
ZNF615, ZNF432, AC011468.5, ZNF610, ZNF578, AC010332.3, AC022150.1, ZNF415, ZNF347, ZNF665, NDUFV2P1, ENSG00000269842, CACNG7, CACNG8, CACNG6, MBOAT7, PPP1R12C, AC010327.8, GARIN5B, AC020922.3, TMEM238, ENSG00000279063, SBK3, ZNF580, ZNF444,
AC006116.9, ZNF542P, ZNF835, PEG3, MIMT1, ZIM2, DUXA, ZNF264, ENSG00000268723, ZNF543, ZNF547, TRAPPC2B, ENSG00000268133, ZNF17, ZIK1, ZNF530, ZNF134, ZNF586, ZNF552, ENSG00000268750, ZNF587B, AC010326.3, ZNF256, ZSCAN1, ZNF135,
ZSCAN18, LOC124904784, ZNF8-ERVK3-1, ZNF8-DT, ZNF8, ERVK3-1, ZSCAN22, LOC105372480, RPS5, MIR4754, LINC02560, ZNF132, ENSG00000269473, MZF1, RPL23AP79, ALKAL2, LOC105373346, LINC01875, ENSG00000232057, ENSG00000290112, AC018685.1, ENSG00000288786, AC108488.1, ENSG00000289136, ALLC,
DCDC2C, AC010907.1, ENSG00000289300, AC108025.1, ENSG00000224128, SOX11, AC010729.2, LOC112268411, RSAD2, CMPK2, ENSG00000236790, ENSG00000235665, ID2-AS1, AC093904.4, AC093904.1, IAH1, AC082651.4, ENSG00000243491, LOC105373422, KCNF1, E2F6, ENSG00000239899, LOC100506405, TRIB2, AC009486.1,
AC009486.2, LOC100506474, LRATD1, NBAS, LOC105373440, DDX1, AC008278.1, AC113608.2, ENSG00000214657, MYCNUT, MYCN, MYCNOS, RN7SL104P, GACAT3, AC010145.1, AC130710.1, LOC124900535, ENSG00000226041, AC010745.2, AC010745.3, AC010745.5, AC010745.4, ENSG00000289364, AC104623.1, AC008164.1,
RAD51AP2, KCNS3, RDH14, ENSG00000235911, LINC00954, TTC32, ENSG00000271991, RHOB, ENSG00000290108, AC012506.2, KLHL29, ENSG00000224361, WDCP, ENSG00000276087, DNMT3A, RAB10, GAREM2, ENSG00000286707, SELENOI, ADGRF3, CIMIP2C, CIB4, TMEM214, EMILIN1, CGREF1,
PREB, TRIM54, UCN, MPV17, GTF3C2, GTF3C2-AS2, EIF2B4, SNX17, ZNF513, KRTCAP3, IFT172, FNDC4, ZNF512, ENSG00000259080, SUPT7L, SLC4A1AP, LINC01460, AC104695.4, AC074011.1, LOC100505774, PPP1CB, CLIP4, ALK, LBH, GALNT14,
EHD3, MEMO1, NLRC4, RNA5SP92, RASGRP3, CRIM1-DT, EIF2AK2, SULT6B1, CEBPZOS, PRKD3, PRKD3-DT, LINC03063, PIRAT1, ENSG00000235586, TMEM178A, THUMPD2, PKDCC, MTA3, AC010883.1, LRPPRC, ENSG00000288707, PREPL, CAMKMT, LINC01833, ENSG00000274547,
ENSG00000276048, SIX3, SIX3-AS1, SIX2, AC093702.1, AC093833.1, AC009236.2, PIGF, CRIPT, ENSG00000239332, STPG4, ENSG00000273269, BCYRN1, STON1-GTF2A1L, STON1, LOC101927089, NRXN1, NRXN1-DT, ERLEC1, ENSG00000115239, ENSG00000289065, ENSG00000290071, RPS27A, CLHC1, MTIF2,
PRORSD1P, CFAP36, PPP4R3B-DT, PPP4R3B, PNPT1, ENSG00000233723, ENSG00000271707, ENSG00000212978, DEMA1, CCT4, COMMD1, EHBP1, EHBP1-AS1, MDH1, WDPCP, VPS54, LGALSL, ENSG00000223935, ENSG00000226756, ENSG00000288986, ACTR2, ENSG00000273763, ENSG00000226819, MEIS1, MEIS1-AS2,
ENSG00000232046, ETAA1, LINC01829, CNRIP1, ARHGAP25, ANTXR1, NFU1, ANXA4, AC016700.3, LINC01816, C2orf42, TIA1, SNRPG, TGFA, ENSG00000235035, LINC01143, ATP6V1B1-AS1, ANKRD53, EMX1, SFXN5, TPRKB, DUSP11, STAMBP, ENSG00000279181, AC005041.4,
MOGS, AC005041.5, TTC31, CCDC142, LBX2, LBX2-AS1, AUP1, HTRA2, LOC102724497, LOC102724482, EVA1A, GCFC2, AC005034.6, CTNNA2, ENSG00000229385, AC106874.1, SUCLG1, ENSG00000289076, ENSG00000186854, KCMF1, ENSG00000290085, RETSAT, ELMOD3, VAMP5, ATOH8,
ENSG00000229498, IMMT, AC009309.1, REEP1, KRCC1, FOXI3, IGKV6D-41, KMT5AP2, RN7SL575P, MRPS5, FAHD2A, ANKRD36C, ENSG00000291176, ASTL, DUSP2, AC021188.1, ITPRIPL1, NCAPH, KANSL3, LMAN2L, ANKRD39, RNA5SP101, ANKRD36, AC092675.1, CNGA3,
AC092675.2, CRACDL, EIF5B, AFF3, AC092667.1, LONRF2, CHST10, AC092168.1, NPAS2, ENSG00000289077, RNF149, MIR5696, CREG2, RFX8, IL18R1, SLC9A2, SLC67A2, TMEM182, LOC124908058, LINC01102, ENSG00000230690, AC068057.1, ENSG00000233639, ENSG00000289498, LINC01159,
TGFBRAP1, TSLIG2, ENSG00000272994, FHL2, LINC02946, NCK2, SULT1C3, ENSG00000259863, SH3RF3, NPHP1, MTLN, LOC105373554, BCL2L11, ANAPC1, FBLN7, ZC3H8, POLR1B, CHCHD5, IL1A, PAX8, ENSG00000234997, RABL2A, RPL23AP7, DDX18, ENSG00000226856,
LINC01956, EN1, TMEM37, EPB41L5, INHBB, LINC01101, AC073257.2, GLI2, LOC124907880, AC067960.1, TFCP2L1, CLASP1, NIFK-AS1, LINC01823, ENSG00000286481, CNTNAP5, CNTNAP5-DT, AC023347.1, ENSG00000290113, AC012508.1, AC012508.2, LOC105373604, CYP27C1, ERCC3, AC068282.1,
MIR4783, AC010976.1, IWS1, GPR17, LIMS2, UGGT1, ENSG00000289982, NOC2LP1, AMER3, LOC124907890, ARHGEF4, ARHGEF4-AS1, CCDC74A, LINC03124, ENSG00000290902, ENSG00000230992, NCKAP5, MGAT5, ENSG00000289534, TMEM163, R3HDM1, ZRANB3, UBXN4, ENSG00000229104, MIR7157,
LRP1B, QTMAN-AS1, QTMAN, ZEB2, ZEB2-AS1, ENSG00000275372, ENSG00000273537, ENSG00000277444, ENSG00000232606, ENSG00000287115, AC079248.1, AC018678.1, EPC2, MMADHC, MMADHC-DT, RND3, NMI, ARL5A, AC012066.2, RPRM, GALNT5, DAPL1, BAZ2B, LY75, LY75-CD302,
LINC02478, RBMS1, MIR4785, PSMD14, PSMD14-DT, TBR1, DPP4, ENSG00000230918, IFIH1, KCNH7, FIGN, CSRNP3, GALNT3, B3GALT1, AC073050.1, NOSTRIN, BBS5, ENSG00000251569, PHOSPHO2, CFAP210, ENSG00000213160, ENSG00000214369, SSB, MYO3B, ENSG00000213981,
SP5, LINC01124, TLK1, DYNC1I2, METAP1D, DLX1, DLX2-DT, AC104088.3, ENSG00000232555, LOC105373742, AC078883.2, MAP3K20, LOC100289479, LINC01305, SP9, WIPF1, CHRNA1, ATP5MC3, HOXD3, HOXD1, HAGLR, MIR7704, AC074286.1, AGPS, AGPS-DT,
IFT70A, RBM45, OSBPL6, ENSG00000237298, SESTD1, CWC22, UBE2E3, ENSG00000236153, ITGA4, CERKL, NEUROD1, ENSG00000234595, FRZB, NCKAP1, ZNF804A, LOC105373780, ZC3H15, ITGAV, FAM171B, ZSWIM2, GULP1, WDR75, ENSG00000288866, SLC40A1, ANKAR,
OSGEPL1, OSGEPL1-AS1, AKAP19, INPP1, MFSD6, AC005540.1, TMEFF2, SLC39A10, DNAH7, GTF3C3, PGAP1, PLCL1, SATB2, SATB2-AS1, SEPHS1P6, FTCDNL1, AOX1, CLK1, NIF3L1, PPIL3, CFLAR, CASP8, SUMO1, NOP58, CARF,
WDR12, INO80D, NDUFS1, EEF1B2, ENSG00000277502, ADAM23, KLF7, MIR7845, AC007879.2, CREB1, ENSG00000223725, PIKFYVE, UNC80, ACADL, CPS1, LANCL1, ERBB4, IKZF2, AC079610.1, SPAG16, ENSG00000196096, AC092844.1, FN1, ENSG00000230695, MREG,
XRCC5, MARCHF4, RPL37A, RPL37A-DT, LINC01280, ENSG00000233143, TNP1, ENSG00000287498, DIRC3, TNS1, TNS1-AS1, CATIP-AS1, ENSG00000288819, SLC11A1, PLCD4, WNT6, WNT10A, LINC01494, MIR3131, ANKZF1, ATG9A, STK16, GLB1L, MIR153-1, PTPRN,
SPEG, ASIC4, ENSG00000227432, OBSL1, INHA, SLC4A3, LOC124908064, AC009955.2, LOC105373888, CT75, RNF228, MOGAT1, ACSL3, KCNE4, MRPL44, AC062015.1, IRS1, AC010735.2, RHBDD1, ENSG00000290086, MFF, MFF-DT, PID1, LOC124907995, DNER,
SP110, ENSG00000279964, GCSIR, ENSG00000230385, ENSG00000235013, C2orf72, AC009407.1, AC017104.1, LINC00471, NMUR1, ENSG00000289018, ENSG00000277986, NPPC, DIS3L2, CHRND, CHRNG, ENSG00000237126, ATG16L1, USP40, HJURP, TRPM8, AC097713.1, AC114814.1, AC064874.1, COPS8,
COPS8-DT, ESPNL, KLHL30, LINC02610, AC012485.1, AC016999.1, HDAC4, HDAC4-AS1, AC023787.2, COPS9, OTOS, MIR149, GPC1-AS1, AC124862.1, RNPEPL1, AGXT, CROCC2, UICLM, AC093585.1, MTERF4, ENSG00000289253, GAL3ST2, LINC03100, ENSG00000291147, AL034548.1,
TBC1D20, CSNK2A1, SRXN1, SCRT2, ENSG00000270299, SLC52A3, TMEM74B, ENSG00000274269, SDCBP2, SDCBP2-AS1, SIRPA, AL117335.1, PDYN-AS1, STK35, AL359916.1, ENSG00000226644, ENSG00000286022, AL121899.4, SNRPB, ENSG00000256566, EBF4, CPXM1, ENSG00000241690, C20orf141, DDRGK1,
ENSG00000288577, HSPA12B, CENPB, LINC01730, ENSG00000274949, PANK2, ENSG00000229539, AL133396.2, TMEM230, GPCPD1, SHLD1, BMP2, ENSG00000182621, LAMP5, LAMP5-AS1, MKKS, MIR6870, BTBD3-AS1, FLRT3, ENSG00000287410, SNRPB2, AL034428.1, BFSP1, SNX5, MGME1,
OVOL2, NAA20, ENSG00000280229, LINC00237, ENSG00000258197, ENSG00000289590, FOXA2, ENSG00000290390, ENSG00000236168, ENSG00000279322, AL121772.2, LOC107985433, REM1, DEFB124, LINC00028, HM13-IT1, MIR3193, TPX2, ENSG00000289492, MYLK2, FOXS1, DUSP15, HCK, TSPY26P, KIF3B,
ENSG00000287850, ENSG00000286311, LOC101929698, NOL4L-AS1, C20orf203, COMMD7, ENSG00000285382, CHMP4B, ZNF341-AS1, EIF2S2, XPOTP1, ITCH, ENSG00000289720, MAP1LC3A, AL356652.1, MMP24, ENSG00000279253, UQCC1, RBM39, ENSG00000289872, SCAND1, AL035420.3, AAR2, MYL9, RAB5IF,
NDRG3, SAMHD1, MANBAL, VSTM2L, TTI1, RPRD1B, KIAA1755, ENSG00000285144, LOC149684, AL391095.3, SNHG17, SNORA71D, RALGAPB, SLC32A1, SACK1D, EMILIN3, JPH2, GDAP1L1, FITM2, HNF4A-AS1, PKIG, ENSG00000132832, RIMS4, WFDC5, AL021578.1,
SDC4, TP53TG5, PIGT, SPINT3, RNU6ATAC38P, ACOT8, ZSWIM3, NCOA5, CD40, MKRN7P, SLC13A3, TP53RK, ENSG00000271784, EYA2, AL031666.3, ENSG00000289895, RNU6-563P, AL357558.3, ENSG00000287335, AL121888.2, AL137078.1, AL035106.1, ARFGEF2, PTGIS, UBE2V1,
PEDS1-UBE2V1, PEDS1, LINC01273, PELATON, LINC01270, AL133230.1, LOC105372668, TSHZ2, ENSG00000235415, ENSG00000287886, MIR4756, AURKA, CSTF1, RAE1, AL109955.2, CTCFL, ENSG00000263453, CIMIP1, ANKRD60, LINC01711, ENSG00000215440, GNAS-AS1, ENSG00000274491, ENSG00000275069, PHACTR3,
SYCP2, MIR548AG2, CDH4, AL365229.1, MIR3195, TAF4, LOC105372705, MTG2, ENSG00000289537, LAMA5-AS1, MIR1-1HG, ENSG00000174403, RPL7P3, ENSG00000273812, ENSG00000289634, ENSG00000277496, SLCO4A1-AS1, NTSR1, LINC00659, COL9A3, ENSG00000233838, AL117379.1, ENSG00000272259, HAR1B, AL096828.6,
AL096828.5, BIRC7, MIR3196, FLJ16779, COL20A1, ENSG00000226390, KCNQ2, SRMS, RTEL1, TNFRSF6B, ENSG00000273047, SOX18, AL355803.1, MYT1, AL121581.2, PCMTD2, LOC102724023, LOC102724159, NRIP1, AP001172.1, ENSG00000226580, RN7SL163P, BTG3, CHODL, NCAM2,
MRPL39, ATP5PF, GABPA, APP, APP-DT, CYYR1-AS1, ADAMTS5, HEMK2, LTN1, CCT8, GRIK1, TIAM1-AS1, MRAP, EVA1C, CFAP298, CFAP298-TCP10L, LINC00945, IFNAR1, ENSG00000289238, IFNGR2, ENSG00000289939, TMEM50B, DNAJC28, ENSG00000237945, AP000317.1,
KCNE1, LINC01426, ENSG00000159216, CBR1, ENSG00000289001, SIM2, AP000697.1, KCNJ6, ENSG00000289927, ENSG00000205622, ENSG00000227406, LCA5L, SH3BGR, MIR6508, ENSG00000184012, RNA5SP492, PDE9A, AP001628.2, ENSG00000237864, HSF2BP, RRP1B, AATBC, AGPAT3, ENSG00000288593, DNMT3L,
KRTAP10-6, UBE2G2, ENSG00000236519, ITGB2, PICSAR, ENSG00000289448, MIR6815, AJ239328.1, LOC101928796, COL6A1, AP001476.2, COL6A2, ENSG00000227438, SPATC1L, ENSG00000228404, ENSG00000289511, IL17RA, HDHD5, HDHD5-AS1, CECR3, AC007666.2, BCL2L13, ATP6V1E1, TUBA8, USP18,
DGCR5, AC004471.1, UFD1-AS1, C22orf39, UFD1, AC000082.1, ENSG00000230485, GP1BB, TBX1, SNORA77B, MIR1286, SCARF2, KLHL22, AC007731.3, CCDC74BP1, SERPIND1, AIFM3, ENSG00000285314, LZTR1, AC002470.1, P2RX6, ENSG00000284130, SLC7A4, ENSG00000291240, LRRC74B,
ENSG00000206145, ENSG00000290799, SDF2L1, PPIL2, AP000553.9, ENSG00000224086, IGLVV-66, IGLV1-47, ZNF280B, GNAZ, BCR, BCRP8, ENSG00000234928, ZNF70, MIF, GGT5, AP000355.1, AL022323.3, KIAA1671-AS1, LRP5L, CRYBB2P1, AL008721.2, GRK3, GRK3-AS1, SEZ6L,
LOC105372971, ASPHD2, ENSG00000278404, AL020994.1, ENSG00000289489, AL121885.1, ENSG00000227838, MIR3199-1, MIR3199-2, CCDC117, XBP1, Z93930.2, C22orf31, EMID1, RASL10A, LOC102723305, THOC5, NF2, CABP7, CABP7-DT, ZMAT5, UQCR10, HORMAD2, HORMAD2-AS1, LOC105372988,
LIF-AS1, ENSG00000279699, SF3A1, CCDC157, SEC14L2, SEC14L3, GAL3ST1, PES1, TCN2, ENSG00000213888, ENSG00000227813, RTCB, ETFRF1P1, LARGE1-AS1, Z82244.2, MCM5, RASD2, MB, AL049747.1, APOL4, Z82215.1, AL022313.4, CACNG2, ENSG00000234688, IFT27,
ENSG00000235237, C1QTNF6, RAC2, ENSG00000272694, ELFN2, MFNG, AL022315.1, CDC42EP1, LGALS2, SH3BP1, ENSG00000285304, PDXP-DT, PDXP, MIR6820, POLR2F-AS1, SLC16A8, BAIAP2L2, TPTEP2-CSNK1E, ENSG00000291015, KCNJ4, DDX17, CBY1, FAM227A, GTPBP1, DNAL4,
NPTXR, APOBEC3B, APOBEC3D, APOBEC3F, LOC101927202, APOBEC3H, PDGFB, RPL3, SNORD43, TAB1, MGAT3, RPS19BP1, TMA7B, ADSL, ENSG00000284431, ENSG00000227413, SLC25A17, EP300, MIR1281, EP300-AS1, CHADL, CSDC2, LOC105373044, CCDC134, ENSG00000184068,
MIR33A, SHISA8, NAGA, Z99716.2, NFAM1, SERHL, Z82214.1, SULT4A1, PARVB, PARVG, Z85994.1, ARHGAP8, PHF21B, NUP50, NUP50-DT, UPK3A, RNU6-1161P, ATXN10, BX324167.2, WNT7B, LOC730668, ENSG00000231711, ENSG00000289160, ENSG00000182257, ENSG00000241990,
AL121672.3, AL121672.1, MIRLET7A3, MIR4763, MIRLET7B, GTSE1, TRMU, GRAMD4, CERK, TAFA5, TAFA5-AS1, BRD1, BX539320.1, IL17REL, TTLL8, MLC1, MOV10L1, PANX2, AL022328.1, MAPK11, PLXNB2, DENND6B, TYMP, CIMAP1B, CPT1B,
CHL1, ENSG00000224318, CRBN, EGOT, BHLHE40-AS1, ARL8B, OXTR, SRGAP3, SRGAP3-AS4, THUMPD3, AC026191.1, LHFPL4, ENSG00000235338, MTMR14, CPNE9, CAMK1, RPUSD3, JAGN1, IL17RE, PRRT3, VHL, TATDN2, ATP2B2, ENSG00000287964, HRH1,
VGLL4, AC022001.3, TAMM41, SYN2, PPARG, TSEN2, RAF1, ENSG00000290072, TMEM40, FBLN2, WNT7A, ENSG00000228242, AC093496.1, LINC01267, GRIP2, CCDC174, MRPS25, AC090948.3, LINC00690, KCNH8, ZNF385D, ENSG00000223791, RARB, ENSG00000275227, OXSM
